PMC7503990 F1
Homo sapiens, Enrichr library PFOCR Pathways 2023

Study: PMC7503990
Set type: genes read from a pathway figure of a published paper
Resource: https://pfocr.wikipathways.org/

Genes (9):
- FUT3 (fucosyltransferase 3 (Lewis blood group))
- GMDS (GDP-mannose 4,6-dehydratase)
- FUT4 (fucosyltransferase 4)
- FUT5 (fucosyltransferase 5)
- FUT6 (fucosyltransferase 6)
- FUT7 (fucosyltransferase 7)
- FUT8 (fucosyltransferase 8)
- FUT2 (fucosyltransferase 2 (H blood group))
- FUT1 (fucosyltransferase 1 (H blood group))
